PRDM9 (PR/SET domain 9) (part 1 of 4)
Homo sapiens, GTRD 20.06

Method: at least one ChIP-seq meta-cluster of the factor in the promoter, -1000 to +100 bp from the transcription start site

Bound genes (11591):
AL451047.1, RNU4-10P, AL513542.1, CHD1, EMILIN2, NXPE3, FOXP4, ENSG00000279742, RPL21P112, TRHDE, OPN1LW, EHMT2-AS1, ARHGEF10, AP001893.3, POC1A, VAMP2, AKNAD1, CEL, GON4L, OR5S1P, DESI2, LIPC, NSUN2, AMPD3, TMEM132E-DT,
RAD21, MIR6090, LOC124903398, AFF4-DT, ENSG00000260282, ENSG00000205488, SGCB, ARPC5, KCTD3, VIPR1, MTF2, KMT2B, ADPGK, FAM193B, ABHD15, ZNF385B, NEIL2, FGFR2, LOH12CR2, EIF3G, TJP2, SEZ6L, LSM7, KRT85, ENSG00000256950,
LYST, SF3B2, MADD, CLYBL, AC079336.1, ENSG00000249412, HERC3, PDLIM2, RNU7-50P, FLNA, WEE1, PIGB, REXO5, CEROX1, RNA5SP531, PYCR3, TICAM1, GPLD1, NARS2, IGLV1-36, DEFA6, DACH2, GSTCD, METTL5P3, ADGRB3,
LOC101928450, FNTA, SYNGAP1, ME3, ENSG00000215440, PLEKHH1, AC111152.2, CABP7, NAPRT, MAP3K21, SNTG1, EIF2B5, CSF2RA, LINC01781, SLC47A1P1, ZNF518A, AL355490.2, E4F1, TTLL5, MALAT1, PPT2, SCML4, NCKAP5L, SYT6, Z99943.1,
ELN-AS1, ENSG00000235636, ZNRF3-AS1, RBFOX3, PHYHIP, ENSG00000231261, IRX5, DLG1, TMT1B, ENSG00000280355, ITPRIPL1, MEIS2, ENSG00000176124, LOC400622, MIR100HG, LINC01654, ENSG00000273129, SH2D3C, ADAM21, FAM20A, TENM4, SMARCA4, LINC02945, FASTK, CACFD1,
TRAPPC12, EI24, MKLN1-AS, RN7SL356P, PPIAP91, ITFG2, AC009133.3, AC012065.1, LINC01359, PDE11A, ENSG00000259595, DEPDC5, TRMT2B, RRP8, SAFB2, AXIN2, TSPAN3, SCN3B, CRACR2A, NR1H3, CAPN15, NEIL1, TRAIP, SSBP3P5, SLC4A7,
SLC51A, BICD1, STT3A, FUCA2, CADM2, MAP4K3-DT, DLG1-AS1, CALHM3, AL049795.2, ZNF362, FLRT2-AS1, EPHA6, SPATS2, DLX3, SNHG7, USP54, ETNK2, ANKFY1, SSTR3, GAPVD1, ST6GALNAC2, ENSG00000221042, GNG8, NAA50, CYP2U1,
EZH1, JMJD1C, ENSG00000203588, EIF2AP2, STARD3, SHTN1, FZD9, KRT10-AS1, HOXA13, NDRG2, TUBB3, WDR11, PEX14, ENSG00000235298, LINC02458, ENSG00000283518, RNMT, ADAMTS13, PARD3, TRAM2-AS1, TPD52L2, PHLDA3, LOC124904411, ADAM2, TMPRSS3,
KLHL14, ENSG00000213160, PSMA4, AC084855.1, GNAO1, KDSR-DT, RIMS3, UNKL, ITGA8, ADORA1, ENSG00000253688, MAP3K7, PCBP4, LACTB2-AS1, ENSG00000269095, LRRC43, PPP1R37, TMCC2, ENSG00000268991, ENSG00000283220, ASL, NFE2L2, PLD2, LINC01482, BPHL,
SLC1A4, ENSG00000223401, ENSG00000230124, MARCHF7, PDCD6, LOC124905119, NCS1, MYO1B, TMEM198B, PRSS22, CAMTA2, CABP1-DT, LDLRAP1, AL133343.1, SPATA20, MMUT, NAA30, ENSG00000271013, HIF1AN, ENSG00000278144, B3GNT4, GRAP2, AC018809.1, DLG4, SMARCD3,
BIRC7, DYNC1LI1, ALPK1, CMAS, ENSG00000232065, MIR6821, ADCK2, ENSG00000231480, LALBA, AL772202.1, SOX10, NABP2, EVA1C, LINC00523, PCNX1, ZBTB20-AS4, AL049597.2, ACSF2, ENSG00000230695, ARID3C, ATP2A3, MED12L, GRIN2B, NOL3, INTS6,
SPRYD4, SNAP23, ENSG00000170409, CTTNBP2, ATP6AP2, CLEC1A, SEC23A, PSMC1P3, GTSF1L, CACNA1G, ENSG00000280414, MIR6772, AC103993.1, PROK2, ENSG00000264527, USO1, XIRP1, GPR132, ENSG00000280987, NHSL1, EXD2, BAIAP3, PTPN7, DHRS7B, TMEM101,
RNU6-430P, DERL1, LINC00904, ENSG00000237419, AC012451.1, TPST2, ZC3H12D, SF3A3, ENSG00000279812, STOX1, IQCC, LINC02124, HMGCLL1, ENSG00000240868, AC022441.1, KIAA1958, PCDH18, LINC01775, AC139493.2, C11orf98, PHTF2, ENSG00000266913, ENSG00000230641, VSTM2A, PRAP1,
KIF3B, MIR599, NDUFA6-DT, GARIN2, ENSG00000227163, PRTG, ASB6, RAD51B, CALHM5, NEFH, RGS5, DEGS2, CHEK1, ENSG00000235563, RIN1, PPP3CA, SNX17, SEMA4B, TULP4, AC068234.3, MIR4641, LINC00937, COA1, RNU1-34P, USP12,
TPCN1, ENSG00000267519, AP000911.1, LMNB1-DT, MMS19, PRR13, HEXIM1, GPD2, ENSG00000250622, MEST, BTN1A1, FOXF2, MIR6889, EIF3F, AKR1C1, NKTR, SLC47A1, MBIP, AL591848.3, LRRC8B, OTUD4, EARS2, CADPS, ENSG00000240338, ABRAXAS1,
TEDC1, PEX5, SNX25, SNORD101, NPHP3-ACAD11, DLX2, DNAAF5, AP1B1, LINC02815, MYL6, CALM1, CUL1, ENSG00000227959, ENSG00000248347, ENSG00000275198, LOC124905134, HDAC9, LOC100506235, ENSG00000281167, TTN, CNOT6, RNF213, PPM1M, CGNL1, IQUB,
KIF5A, PMP22, BRPF3, LINC02263, ENSG00000227110, AATBC, ESYT1, AC026471.5, ASIC1, VAMP1, TTLL11, ENSG00000280194, ZBTB12, ENSG00000227072, PALLD, KRTAP10-1, ENSG00000253227, KRT17, AC005379.1, ENSG00000244513, GRAMD2B, SLC6A8, AC068389.2, MST1, SACK1B,
TIGD3, PRORP, RASEF, SALL2, ENSG00000280138, RN7SL271P, AL445645.1, ELMOD1, MAU2, AL356277.2, ENSG00000260900, MAGEA12, PURG, SLAIN1, ENSG00000227175, ENSG00000232022, CLNS1A, CIROZ, COSMOC, PGBD1, C9orf163, GABBR2, SEC62, KLK8, FST,
ENSG00000232314, CEPT1, HMGB3P26, VEZT, NACC2, MEGF10, ENSG00000229931, TPBG, WBP11P1, SDHAF3, TRAJ33, ENSG00000265179, RPL31P42, KIF25, ATG16L2, ENSG00000233723, ELOA-AS1, NACC1, TCEA1, RNF157, ABCB9, SEC63, ENSG00000204188, BCL2L2, ABCA15P,
VGLL2, LINC00620, RPS4XP16, AL033539.1, MDC1, HIGD2B, UBE2L3, ADGRL1, ENSG00000275503, ITGA10, MCTS1, LINC01460, PCDH20, KLHL12, SLC16A7, PPFIA3, MIR193A, KCNJ5, AC100775.1, ACADVL, AC067960.1, LIG3, PXMP2, TSPAN14, WIPF1,
RNF7, PROC, PCDH9, MIR4733HG, ENSG00000197099, RNF138, MEMO1, ENSG00000271576, ENSG00000259467, UBC, AL133346.1, CFB, GATA1, ENSG00000233713, MSTO1, EFNA5, NME1, NCOA5LP, HIP1R, ENSG00000142539, PLK1, LINC02980, WNT7A, ENSG00000273872, RSF1,
FRY, SUPT4H1, ENSG00000230612, GCLM, KIAA1614, ENSG00000250740, DVL2, ENSG00000278234, LEPR, LPIN2, ANG, ENSG00000203709, COCH-AS1, RAB11FIP5, ZNF445, CPLX1, ABCB1, EPB41L4B, DSTYK, ENSG00000229782, PSD3, SAP130, FAM133GP, PLXNB1, SLC6A12,
TRA2B, KRT40, TEX261, AHI1, MIR8066, LINC01275, RBM19, LAMA1, ETFDH, NEK3, FNBP4, TOR1B, PRKAR1A, WNT5A-AS1, BMPR1B, TFIP11, Z82214.1, EFTUD2, CASTOR3P, NUMBL, PARVB, TTC28, SH3RF2, SMPD1, XAGE5,
TP53TG5, ENSG00000234967, UBE2A, LINC01011, COPE, FADS3, PPARGC1B, DNAJB4, AL583722.3, ENSG00000255947, ENSG00000228593, R3HDM2, USP15, SMIM22, IREB2, GJA1, NUP85, GAREM1, ENSG00000253653, AC097518.1, LINC00466, PWWP3A, SLC16A3, EHBP1L1, CDK5RAP1,
SLC67A1, FGFRL1, RN7SL838P, PEAK3, LRRC46, NRG1, MAG, PLAUR, PDZK1P1, PHRF1, ACE, ENSG00000256557, ENSG00000260170, TRIM43CP, DYRK1A, GALNT4, LYPD6B, AC099676.1, SH3BGR, ENSG00000235857, ERLEC1, SATL1, USP46-DT, ENSG00000223707, SKP1,
PPP1R12C, LINC00910, PDIA2, RBMS1, SEMA5B, TOP2B, SP110, ENSG00000171714, ZNF521, SUGT1P1, TMEM200A, DENND2B, CTNND2, DYNC2H1, EXOSC8, LINC02593, SCMH1-DT, TUBB4B, KITLG, ENSG00000280041, HIF1A-AS3, ENSG00000234558, SGIP1, SYNPO, COL6A4P1,
BRICD5, TRBV7-1, LGI2, ZNF384, MSL1, PCLAF, KCTD1, RPL12P3, ENSG00000279901, COX6A2, AC068580.1, PRDM11, GJA3, SCGB1D2, LRCH3, MIR4515, SMO, MSX1, ENSG00000244283, HSPA4, KCTD14, LRP5L, ENSG00000254979, SH2D4A, ENSG00000257985,
ENSG00000273184, MTA2, TMEM178A, WDHD1, C1QTNF5, AC074212.1, SPAG17, OLA1, CTNNBL1, EEA1, AFF2, USPL1, RPP38, DLL3, VOPP1, RNU4-49P, MIR6729, AC017100.1, TNFRSF10B, DCBLD2, MIR6735, ENSG00000259461, LHX5, AC104187.1, BTAF1,
USP27X-DT, HTRA1, DACT3-AS1, RHCG, PPIB, HSD11B1-AS1, LINC00881, ANKRD50, NAPSA, HDHD5-AS1, TEP1, RICTOR, ENSG00000196741, ENSG00000232504, SUSD5, PLEKHM3, CXADR, ZNF232-AS1, KLF2-DT, PPFIBP1, ATMIN, RAPGEF2, KNTC1, ENSG00000229989, CXXC5,
C5AR1, ENSG00000229204, RGPD5, FAM182A, ICA1, LOC107986837, NSD2, MRPL17, ENSG00000163602, ENSG00000254887, GLIPR1L1, FAM3D, AC002519.1, PECR, DHX29, MSI1, CLK1, GDF6, ENSG00000280303, CIMIP2B, AC010969.2, ENSG00000279672, PHC2, MRGPRG, BCKDK,
POLE3, TFCP2, LYPD6, LOC124900414, TH, ENSG00000228485, RPGRIP1L, NOP14, LRRFIP1, TMEM92, TP53I13, ZER1, ENSG00000274915, SOCS6, ENSG00000274845, SPATS2L, ENSG00000264070, PLSCR3, TMEM231, EPHB4, AC116036.2, CD37, MLPH, ZRANB3, PKMYT1,
ENSG00000267047, WDR54, AC090116.1, MARCHF10, SCAANT1, DIO2, KAZN, FGF13, MIR1302-3, AGR3, PCBP1, MED28P3, TMEM187, RBFOX2, ENSG00000249406, POU6F2-AS1, TMCC1, PHF21B, AC023790.2, CAT, HOXB2, ENSG00000254780, ROBO1, ENSG00000279703, INTS12,
SEPTIN7P7, TMEM78, KCNK9, CNPY4, ENSG00000259251, CUL2, EMX2, CES5A, OR5J1P, DUSP9, L3MBTL2, CENPB, LHX8, VRTN, ENSG00000227295, MYO1F, ZFPL1, ZEB2-AS1, TENM2, ENSG00000261226, PPP6R3, LMO2, CT45A1, RPS6KA2, ZBTB20,
INSR, ENSG00000226825, COPS2, AMFR, HECW2, ACTR3, LOC107984195, ING3, ARMH1, AC004847.1, C15orf62, ENSG00000259564, TRPV2, LDLRAD3, ZAR1L, ENSG00000276923, CAPZB, PDZD7, SORCS2, LOC124904048, TLE1, MTMR3, HDLBP, ENSG00000240524, ENSG00000251366,
CELSR3, COL15A1, AC104662.2, SLC6A6, LINC01159, CAB39L, PPFIA2, LINC03078, HUS1, AC005329.2, TAFA2, CRYBA2, ENSG00000265028, AC112236.2, PRR29-AS1, ARHGAP36, SH2B1, TTLL8, RIMBP3, ENSG00000236165, PDE6D, SLC8B1, FARSA, AL022157.1, ENSG00000283430,
ADAMTS1, F2RL2, NPHP4, PLEKHA6, KIRREL3, AC009065.6, RAD9B, SFI1, ANKRD34C-AS1, SLCO4A1, AKAP11, AKAP8, DRD4, ITPK1, HTR4, YARS1, FOXC2, ZNF639, TMEM41B, TRPV3, MTSS1, FBXW11, CSNK1E, C12orf76, TGFBR1,
FZD5, ENSG00000186301, TNFAIP8, USP13, GRHPR, AIF1L, ENSG00000260219, SETBP1-DT, KCTD12, DOCK1, ENSG00000125514, ENSG00000267685, LINC01270, GRAMD1A, AL138900.2, MYBPC3, D21S2088E, ZCCHC7, AGPS-DT, ENSG00000273536, EPHA5, SMPD4BP, FXYD2, CAAP1, POLE,
CLCF1, EMX2OS, LSAMP, RNF207, RBP1, LRRC42, ENSG00000279480, ENSG00000205534, LPAR3, LOC115308161, C11orf68, PIK3R1, SLC4A4, AL138831.1, ENSG00000228259, EHD1, ENSG00000280331, CST4, TMEM233, ATPAF1, TOX, GUCY1B1, ENSG00000256030, HOXA3, DOLK,
ZFTRAF1, VWA8, TCP1, CTIF, FOXC1, SAA1, SUPT7L, GUCY2F, AQP4-AS1, ENSG00000256248, MIR181B1, SRM, U8, NCK2, AC090181.2, AL008723.1, RFX2, SV2C, DTX3, MIR3180-4, CYB5D2, CIMIP4, ARNT2-DT, OR7E47P, ZNF503,
SYP, ENSG00000228616, KHDC4, MIR4739, LINC02482, RNASE4, MGAT3, AKAP8L, CACUL1, FAM133A, MYL7, SCNN1B, THOC2, HSD17B4, MDS2, ZPR1, SPOPL, SCAP, SPSB4, SOHLH1, MATCAP1, NUP54, ENSG00000265469, CHILL1, TCEA2,
UBXN4, HMGB3P22, PSMD12P1, PLK5, ENSG00000234323, PCOLCE2, DNAJB14, ADARB1, RAB26, ENSG00000279632, OR10K1, ATOSA, MNX1, AC067930.1, CLN3, BAIAP2L1, INTS15, MRFAP1L2, RSRC2, RPS10P31, ARHGEF6, TAP1, ANKHD1, ITPR2, ENSG00000232412,
COL5A1, RPS6KA1, ENSG00000213209, RTN4R, SPRY2, ANXA13, LETM1, MAP3K20, TSPOAP1-AS1, PRO1804, PI4KB, FSD1L, SMG1, ENSG00000228274, ENTREP2, SLC39A14, NKILA, ENSG00000263293, OBI1-AS1, TBC1D10C, PAX8, LOC100420424, ENSG00000225400, CTTN, CCNC,
RGCC, LINC01902, H4C4, CCDC92, ALOX5, GPNMB, FKBP8, ENSG00000253582, DCUN1D1, ZFAND6, POFUT1, EIF3D, IRF1, RNU6-615P, SLC12A7, ENSG00000269519, SBNO1-AS1, ENSG00000249829, DIMT1, ENSG00000226912, GLB1, MTNAP1, CREB5, KRT8P8, FAM220A,
TRMT13, UBE2Q2, ENSG00000236928, AKAP13, EIF2AK2, FKBP3, ENSG00000259474, AL161785.3, RN7SKP216, AVL9, PTBP3, MIMS1, ANKRD40CL, GPR50-AS1, PSMD14-DT, ENSG00000251301, AP001107.4, ENSG00000244879, TMEM26, AHSA2P, RRAD, ITGB1, ENSG00000255763, TNNI2, ST6GAL2,
RNU6-575P, RNF32, STX1B, NONO, FBL, KPNB1, GSTM2, VAX2, RBPMS2, CACNA1D, ENSG00000280033, ASAH2B, FERMT2, RPL31P2, FBXO16, TMEM37, ENSG00000233733, CTH, ZBP1, PDK1, WDR83, TNRC18, BMP8A, CBX5, RPL36A,
MRPS28, ENSG00000271150, SLC6A19, MRPL51, ENSG00000260526, MIR148B, TRAF3, TNPO1, ENSG00000258691, NUTM2A-AS1, CARHSP1-DT, RAD52, ENSG00000238049, ENSG00000213904, TBCK, EIF2AK3-DT, ZDHHC8BP, LRRC31, BCL2L11, LINC02078, CHIC1, CREBZF, JUN, UFSP1, CCDC144NL,
RNA5SP50, HMGB3P4, KCNH8, ZNF664, HOXB9, ALKBH3, QDPR, STOX2, PHLDA1, COPS5, FLT3, RBM26-AS1, ENSG00000237352, DIPK2A, MIR508, AC005606.2, FADS1, PIPOX, ENSG00000273340, LRP1-AS, LINC00210, ST3GAL6, PALB2, ENSG00000235510, STK40,
ENSG00000229970, RELA, H3-3B, TMEM167B, RUVBL2, AC139887.3, ENSG00000233918, LNX2, AC120498.10, RPL34P28, CSRNP2, AC073957.1, AL844908.2, PROB1, CIBAR1, ATG7, HNRNPR, MRAP2, ADISSP, RASGEF1C, DUSP22, KIF11, LY6S-AS1, EFHC1, ENSG00000260213,
DTX4, MRPS14, NUDT6, ZDHHC2, KRT4, ENSG00000166272, SYMPK, AC068385.1, AKR1D1, NLK, SLC35F2, ADAMTS14, HNF1A-AS1, LOC102723971, B4GALNT4, ENSG00000274775, ENSG00000267653, ENSG00000280122, DOCK3, NPR1, CHST14, HDAC5, AL049840.6, JOSD1, DBP,
TUBB2BP1, DMRT2, RPS27L, PPARGC1A, AC087741.1, PTGR3, FAM47E, SGPP2, PPP1R14B, RPS6KA4, ING5, ATP6V1H, TENT5A, TMEM255B, MRNIP-DT, ENSG00000181355, RNU4-13P, AEBP1, ENSG00000225194, POU2F3-AS1, PTGER1, ADAMTS16, NR5A2, CCDC6, CAMK2N1,
LINC02763, ATP6V1E2, MIR99AHG, COQ8B, MED30, ENPP2, AC234917.1, RAD54L, SMARCA1, DPH3P2, PXK, UNC5C, YEATS2, MYB, CALM3, FTX, LMCD1, MTA3, WDR12, ANKRD39, SYCE1L, FRMD4B, ENSG00000242797, TNFRSF19, AL358933.1,
ENSG00000222397, TKT, ALOX12P2, SVOP, RNF220, SNX5, BLTP1, LPGAT1-AS1, ZDHHC1, AC105935.2, FLCN, MICB, RAB35, GUCY1A2, MAGI1, ENSG00000268564, TREML2, LINC02982, ENSG00000255508, BNIP3, PLEKHG3, AC012506.3, VPS26A, PSMD14, ZEB1-AS1,
ZNF541, FAF1, UBAP2L, POLR2L, TMEM121, MAPK14, SLC22A7, RABGAP1L, SLC1A3, ENSG00000227725, TNS2, SORCS1, FBXL19-AS1, CFL2, NSD1, MGAT4B, UBE2D1, HAUS4, NCOR1, RASAL3, ENSG00000276670, COX8CP1, CHRNA3, DCHS1, ENSG00000232332,
LINC01153, PABPC1, PTGFR, RPL7P18, ZC3H14, MIR184, MBTD1, GLUD1P3, AC005920.4, UBE2F, LOC283683, MIR4281, CPEB1, ACSL3, CSTPP1, SPTAN1, PON3, PCF11, RABGAP1L-DT, CBLC, MIR3173, CYFIP1, NLGN3, AMDHD1, AL354836.1,
NCBP3, MAPK13, DOCK6, LINC01635, LOC124900890, RADIL, PPP1R15B, MRPL39, ENSG00000253919, FBXL18, ABHD17B, TLE4, MFNG, ENSG00000271938, ZZEF1, HOXB-AS3, ANKRD17, SMARCAD1, SNCB, AFDN, MAPK10, SSPN, ZFR, ENSG00000242686, DKK2,
PRDM8, KIF1A, AL139123.1, RNU5E-7P, SELPLG, SGK1, RNU6-1311P, GTF2E2, SPECC1-DT, GALT, TAP2, TFEB, ANKIB1, AL512380.2, FOXH1, LINC02487, UPK3B, UGT8, CCDC117, LINC01585, TM9SF3, RC3H1-DT, CDK16, LARP4, RNF103,
RGL4, ENSG00000223495, DEAF1, P3H3, RNVU1-14, TMEM130, FOCAD-AS1, BOLA3-DT, ENSG00000276386, COX6CP7, ENSG00000272068, TBXAS1, TSC22D3, OR10A6, IRX4, BIVM, BEST2, HDGF, ENSG00000225850, H1-9P, DISP1, ENSG00000257379, ABCA3, MTATP6P26, ENSG00000258793,
RASIP1, TBX4, SNHG18, NOS2, LY86-AS1, ZFYVE16, NUP35, PTPRA, SMARCC2, UNC50, SACM1L, PIK3AP1, CEP350, PTPRG-AS1, NFIX, CSPG5, AC008735.1, AC015909.3, AL022322.1, RPS10P6, TSBP1, CAPRIN1, ENSG00000251187, YWHAZ, ENSG00000231017,
LINC00339, DYNC1I2, SPATS1, CENPN, ZFHX3, ITIH3, GALNS, PPA1, AC126121.2, PRKAR2A-AS1, LOC100130612, DUSP8, TMC7, HID1, EPHA3, PAN2, SEMA3C, ENSG00000120709, AC084125.1, PPM1A, HSPA8, UQCC1, PLEKHA3, SEPTIN11, FGF20,
AC116021.1, SPOCK2, SOX18, PPP1R26P1, ENSG00000233108, AL162386.2, CNTNAP2-AS1, IL12B, ENSG00000259742, AC092436.3, ZNF318, DNAJC6, MCM7, CNOT6L, PAK4, CYYR1-AS1, ENSG00000283123, LDLRAD4, ZNF488, ENSG00000228847, CHD9, CHD2, CLIP3, TRAJ45, ENSG00000225625,
HSBP1L1, CUX1, CD58, IDS, DEGS1, OVAAL, NTRK1, DUSP14, AGBL2, ENSG00000270982, MOCS2, OR1X1P, ENSG00000225387, ENSG00000241489, RNF38, FANCG, FUBP3, SSBP4, GDPD3, WDFY2, NKX6-3, C17orf58, AC145285.3, CCDC88B, CFAP96,
SAMD11, TMEM175, CTU2, RN7SKP12, STAT2, GXYLT2, SNED1, FER1L4, ZYX, SCAPER, LOC730098, MIA2-AS1, BPTF, DMAC2L, CEACAM16, SMAD7, MRPL19, ENSG00000277444, EPHX4, ZSCAN12, CFAP36, HMBS, JAM2, KDM3A, NECTIN1,
KHNYN, MIR4536-1, ENSG00000272170, LSM14B, MLIP-IT1, LOC105370670, PHF20L1, JOSD2, SCNN1A, AC009630.3, CMTM4, IPO13, FFAR2, DNAJA2-DT, LARGE2, MYH10, ENSG00000240875, P2RX1, ASAP1, TNXB, SLIT3, AC018926.2, ENSG00000253817, ARHGEF25, KRT8P36,
RAC1, ENSG00000255533, KCNS3, LINC00242, ENSG00000260005, CKAP4, TNC, ARPP19, PTK6, ENSG00000172971, POGK, LMX1B, AL161756.1, HIPK3, ALMS1, AC134772.1, PIDD1, AC009961.1, FMNL2, TMIGD3, RTP3, ENSG00000242507, SLC39A8, AC091614.1, ENSG00000268942,
TRAF1, NUDT9, NKIRAS1, ENSG00000240063, BARX1-DT, ENSG00000203761, ENSG00000228415, GYG2, SKOR1, LMF2, ENSG00000272508, TMTC1, MATCAP2, PUS1, PAH, GMDS-DT, SERTM1, AL611929.1, SEC31A, RPL39L, XKR4, OSBPL6, NIBAN3, MAP1LC3B, RPSAP48,
KISS1, LIF, CASP7, GPR176, EPCAM, ENSG00000250488, BMS1P4-AGAP5, AC131235.3, AP005901.2, RDH10-AS1, GRIK3, RAB2A, AL357314.1, EMSY, PSMG2, PLEKHB2, STARD10, MIDEAS-AS1, ARAF, FGF4, RBM39, ZNF217, NCOA3, GSG1L2, CDX1,
ANKMY2, THBS3-AS1, GRAMD1C, AQP1, STAB1, MMD, KLF11, C9orf40, LEMD1, PIGX, LHFPL5, EGR3, AC092718.4, PDE8A, ASTN1, NOTCH2NLA, ENSG00000274547, NPM1P25, IQCN, DOCK11, SERPINI1, CSPG4, SUMO2P15, GPC1-AS1, CDC42EP5,
SF3B6, ALKBH2, B4GALNT1, ATP6V1G2, ENSG00000265897, DDHD1-DT, DDR1, SGK3, SENP3, SAXO5, DALRD3, R3HCC1, ENSG00000262962, LOC124904154, C8orf34-AS1, WBP4, RALGPS1, PML, IYD, ABTB1, ETV3, ENSG00000225978, ENSG00000267261, TMA7B, CSPP1,
EDIL3, METTL9, ENSG00000234771, ISCU, USP38, TMPPE, SGK2, CHD9NB, ENSG00000213478, TRIM41, CDIPTOSP, NDST3, PTGS1, NAE1, PMM1, CLIC4, TSEN34, SPN, G6PD, PTPRF, MIR6759, LETMD1, ATOSB, USH1C, MIR130A,
ENSG00000145979, ENSG00000257935, HAS2-AS1, TMEM9B, MAPK8IP3, ENSG00000279976, IGLVV-58, NCAPH2, ANO8, MUC1, PLXNA4, FOXD1, LINC00334, TASOR2, ENSG00000233902, CPNE7, NAPEPLD, SDK2, LINC02130, PELO-AS1, RSBN1L, ARHGEF16, SIDT2, MCF2L, AC005154.3,
RNU2-2, AC098679.1, ENSG00000262495, CSKMT, NDUFS7, FAM169A, CLIP4, ZPBP, ENSG00000111850, MIR4734, TSEN15, PTBP2, IL1B, DDX17, GABRE, IGHD4-17, GAP43, RASD1, AL021393.1, PAPSS2, SNORA40C, UBE2R2, AL022313.2, ENSG00000215589, RBIS,
GMCL1, GSG1L, MARCHF8, PAQR5-DT, MID2, ENSG00000240562, MIR3667HG, ZNF702P, BAALC, SAP30L, AC012513.1, LOC102723335, DDX23, DBH, ENSG00000273046, ENSG00000236262, AP1G2, EPM2A, CCDC13, ENSG00000236325, PNCK, GTF2B, PPP1R13L, AL121992.2, CCND2,
SLC44A1, BRCA2, RNF41, PBX1, CHST5, EIF4H, ENSG00000225421, CD27-AS1, MSL2, LGALS3BP, MIR1915, LINC01823, TESK2, SYT7, SCO2, SLC25A36, CPVL, AJ009632.1, ENSG00000254262, GCAT, PHTF1, B3GNT3, TMEM253, GPHN, GLMP,
HAPSTR2, MMP11, ENTPD4, SNAP25-AS1, RN7SKP227, AMY2B, DNAH8, MAP3K11, ENSG00000241146, ACSF3, DAAM1, ATXN10, AC018946.1, ENSG00000253618, PGGHG, RPTOR, ENSG00000248475, ABCC3, TRMT10B, LENG8, ECH1, IPMK, MIR506, FHL1P1, ENSG00000234042,
RNU6-862P, MIR31HG, MMEL1-AS1, PPP1R15A, ENSG00000227177, PDE1B, DNAH14, CALML6, GLI3, ALCAM, ENSG00000176882, GHR, FRMD1, CSTB, HIPK1, PDZRN3, FRMD6-AS1, MARCHF5, ENSG00000233639, PRICKLE2, ANGPTL6, SSR3, PLA2G7, NDUFC2-KCTD14, MST1R,
ENSG00000280607, KDM1A, ENSG00000270591, IGHD5-24, RASAL2-AS1, SNCAIP, COG4, FCHO1, ELMO3, CAST, SPRR2E, FTCDNL1, ENSG00000265342, GPR160, PDCD10, HMGB1P5, ENSG00000223749, LTV1, LOC101927839, ROBO2, RUMY1, MIR6089, ERICH6B, RSPO3, STAT6,
ZC3H12B, BTN2A3P, LOC105372061, AC110285.2, ENSG00000253413, ACBD7, AC087439.1, MN1, IMPDH1, PDXK, GJA5, S100B, KANSL3, PRKCE, RNU7-124P, F13A1, MIR4648, P3H2-AS1, KCTD8, DENND2A, CLPTM1, ENSG00000198788, SH3GL1P1, RPS2P1, MARCOL,
MTCL2, SAMD4A, SLC16A10, TIAM2, PATZ1, RDH5, GPRC5D, TAMALIN, BCHE, LCMT1-AS2, ERGIC1, KHDRBS3, LINC00517, AP003071.4, AC051619.4, TADA2A, FNIP2, EPC1, MIER1, AL031587.2, TRDMT1, SFTPC, GIGYF2, OR1L6, MCM4,
MECP2, MED28P6, AC009522.1, SIM2, MIA2, PKD2, ENSG00000266473, ENSG00000231188, RAB1A, SLITRK3, ENSG00000230098, NCOA7, WNT5B, USP30, PRPSAP2, HK1, TKFC, ARSL, MIR3154, IL6ST, LOC124900427, ENSG00000232518, DEPDC7, RPL21P39, PCNP,
SLC12A5, ENSG00000257514, SIN3A, NFATC2, KCTD17, FBRSL1, POLR3C, LINC01503, HSF1, LINC00484, REEP2, DRAM1, LINC01300, BFAR, ZNF711, HOMER3, SLC6A17, ATG2B, CLDN14-AS1, SLC33A1, TMEM70, LINC01992, AL391645.1, SLC38A4-AS1, TSC2,
ENSG00000226386, ARVCF, ADAMTS3, RN7SKP175, ENSG00000225530, TMEM67, AL596087.3, LINC00989, ENSG00000229921, UBE2Q2P1, KIF9, LRRC14, FICD, SLC24A1, LRRC24, ENSG00000261782, CPEB4, NEK5, FAM174B, SLC37A3, ATP13A2, ZNF706, MED13, KSR2, FGF8,
ENSG00000236333, NANOS1, ADAM15, VPS33B, NUP153, AC104985.2, DAP3, PCYOX1L, MAP3K10, FADS2, NAGA, KLHL18, LACTB, DOK7, IGFLR1, ACTBP12, LOC101927793, SUN1, SLC68A1, ITGAV, KPNA6, CRISPLD2, AC090260.1, ENSG00000276632, LOC124900541,
LOC105370947, ENSG00000264148, EPHB2, CUL5, PRKAR2A, NKX2-1, MIR6813, RNU5D-1, CC2D1A, AC087164.1, SLC11A1, AC018730.1, SLC25A13, GREP1, OS9, DYNLL1, MACROH2A2, POT1, AC135178.2, HOXB8, MTCO1P40, ENSG00000263345, TAF6L, ENSG00000259316, DLX6,
VIM, ENSG00000250417, RPH3AL, VPS4A, ANKRD46, ENSG00000141858, AC005837.4, TRERF1, PCP4, SLC44A3-AS1, PIP5K1C, CTDSP1, RNA5SP415, NEXMIF, FASTKD2, LARP1B, YY1AP1, RPSAP72, JAG1, LINC01703, PARVG, MIR27A, AP003419.3, USP49, PALMD,
PCCB, WRNIP1, CD24, IFT74-AS1, TMEM35A, RN7SL346P, YIPF2, CLCN7, TXNDC15, RCC1L, STRN4, ENSG00000223393, RRP9, MGRN1, ENSG00000267280, STON1-GTF2A1L, CCDC116, CCNA2, PTPA, MRPL44, ENSG00000186543, ATP6V1G1P5, KLF2, SCAMP3, TRAK2,
AFF4, ENSG00000259244, TSPAN31, PGBD5, LOC100506444, IL18R1, MAPK8IP2, APOLD1, RALB, CASZ1, UROC1, ENSG00000249068, NHS, FDX2, ENSG00000168852, DNAH2, ARX, IFRD1, LOC101929408, RBMS3-AS3, HELLS, VPS13B, GAS2L3, MIPOL1, MYL5,
ENSG00000186184, ENSG00000251253, PLEKHG1, GOT2, IVNS1ABP, AP003174.2, HMX2, VNN2, CLDN6, TMEM144, ENSG00000223398, TIFA, MIR6815, PCBP2, AC007193.1, C10orf67, LOC124904802, JMJD4, MEF2C, ZFP36L1, C8orf88, PRKCH, JAGN1, SNX18, SYT2,
LINC02028, ENSG00000256594, PKIA, RGL2, SULF1, ALDH16A1, WDR26, VSIR, KLK1, ENSG00000251322, PIN4, GHRHR, SEC23IP, POU2F2, HNRNPD, ENSG00000203706, ENSG00000258077, PSME1, PGAP2, VIM-AS1, SH2D5, ARHGEF40, TAPT1, CUZD1, METTL22,
ENSG00000203321, TMEM163, AL669970.1, B4GALT7, SAMD3, CSNK2A2, EYA1, AC018450.1, ENSG00000237637, TRBV23OR9-2, ENSG00000133961, ZNF496, HTR2B, RNU6-253P, PKM, MIR4787, HACE1, NOS1AP, ADAM20, AC006435.3, ENSG00000279086, NAALADL1, ING1, SLC1A3-AS1, AC022113.1,
SAFB, SLC25A45, LINC01998, GDPD2, GDAP1, LIN54, SPIB, ENSG00000250979, SH3BGRL3, TAF10, SPRTN, LOC105371899, MIR4679-1, ENSG00000249116, ESYT2, PRKD1, NFASC, CROCCP2, CHTF8, SMPDL3A, DBN1, HIBCH, ABI3, MGAT1, PPP1R13B-DT,
TAB3, IL13, LMTK1, TG, SNCA, AC008687.3, ZNF524, DNASE1L1, RHOH, CTNNB1, ENSG00000280161, AC008115.3, BLMH, LINC03016, SLCO5A1, DZIP1L, CHST10, ENSG00000276919, FASN, IFITM10, STK17A, KDM2A, MROH8, PAFAH1B3, ILK,
ITGB5, ENSG00000270997, WDR53P1, ORC5, BAG6, FOXD3-AS1, LINC02202, ASAP3, NPTN, ACVR1B, FAM107B, AC091965.4, HIGD1B, LYNX1, LOC105372441, MAPK9-DT, TH2LCRR, GRM2, MSRB2, ENSG00000236080, CCPG1, CFDP1, SELENOW, ENSG00000223282, ENSG00000274549,
GANAB, TAB2, ENSG00000256196, SLC26A6, PPIAP65, KLK5, ENSG00000241592, ENSG00000246250, RAET1E-AS1, TMEM120A, MIR633, ENSG00000268186, ENSG00000255054, ENSG00000258655, ENSG00000233891, ENSG00000228175, ENSG00000270287, AP1S3, HMGB1P46, CD82, ENSG00000215477, UBE2L5, SLC60A1, SLTM, TMEM200C,
METAP1D, DBF4, PCM1, WDFY1, ENSG00000226230, CTTNBP2NL, CCDC12, COPZ1, REXO4, PCSK7, CAB39, SLC9A5, DPP8, WDR27, PACSIN2, ZMPSTE24, ENSG00000279299, PDZD4, STAU1, CCDC42, AL596094.1, AL008718.2, ST3GAL5, AC004803.1, IL32,
ENSG00000283529, ENSG00000249240, CD27, BDNF, EIF2AK3, NADK2, STAG2, PNMA1, ENSG00000259115, CHRNB4, EPN3, AC010198.1, RNU6-332P, GGH, TUBA1C, RPS12, ZBTB25, C16orf89, USP34, SCYL2, LEPROT, HOXC-AS2, KLRK1-AS1, RGS14, MCRIP2,
MTG1, ENSG00000278952, PLCG1, INPPL1, TBL3, ENSG00000263917, BBC3, HBM, BATF2, MAFB, INO80C, CD4, FAM20C, TAF4, TRAPPC9, ANGEL1, LOC101929657, BMP8B, RN7SL583P, ENSG00000272297, TRAPPC11, LPP-AS2, SCGN, LINC02870, ENSG00000239985,
AC091212.1, AL136309.4, NEMP2, BTBD6, ENSG00000237691, GNA11, BNIP2, SULT1C2P2, LMX1B-DT, STXBP5, FHL1, ASPHD1, ENSG00000215838, CALHM2, AC242426.3, MBOAT2, GPR12, AFF3, ICE1, SPACA9, TIRAP, SEC24B, ZNF616, LINC01072, PPP6R2,
MISP, ENSG00000255552, MAP3K3, TNFRSF14, ZNF511, EML3, ITPR3, TAF15, METTL25B, NRN1, CDC20B, C1R, CHODL, C9, ENSG00000280022, NFATC3, ARRB2, TAF5L, LINC01877, CDH10, WNK1, MFSD6, AC008738.1, ENSG00000268729, DCBLD1,
GPR137B, EEF1G, POM121C, GARNL3, BMAL2, RRM2B, ENSG00000232081, RBM47, RNU2-58P, IDH3G, ERC1, RELT, PPP1R9B, UHRF1, ENSG00000231467, SLC39A13, TBC1D30, AL136131.3, AC027031.2, ENSG00000223813, LPAR5, ENSG00000263503, HGSNAT, DPF1, ENSG00000250049,
COL27A1, MROH7-TTC4, DUSP18, BAZ2A, SCYL1, SSUH2, DSG3, RPA2, AC108448.1, ENSG00000234261, RAB37, KANK1, LINC00616, DPP9, AC087280.2, ENSG00000225931, NLGN1, TANC2, FASTKD5, AC067817.2, DERL3, ENSG00000267278, RAC3, LIF-AS2, USP33,
DNAJC16, CHRNA2, AC079385.2, SHC1, RBM15B, CES3, KCNAB2, HPS5, ATP1B4, SUGT1P3, RHOBTB3, GNGT2, VSIG10, RUFY1, PYGB, OTUD7B, NRDC, AC011479.2, GALNT16, Z82244.2, MPRIP, SELENOF, GTF3C2, LINC03066, CA11,
MIR6823, GSDMD, RNU6-369P, RGMB, CRAT, ACADM, VWA8-AS1, VARS1, AC134312.1, RESF1, ENSG00000260441, IPO9-AS1, UBXN6, UVRAG, LOC122455340, HIST1H3B, TRIM16L, C6orf136, MICALL2, AC127024.2, AC084211.1, RRN3P1, LRP8, ZSCAN31, INAVA,
FZD7, CARNMT1, RNA5SP418, AL035425.2, CCDC17, DSP-AS1, NAV1, AC010997.2, PRRT3, NRROS, KLHL29, MIR210, SLC25A35, MIR5689HG, KIF3A, ENSG00000073905, KLRG2, ENSG00000234688, KRT8P32, ENSG00000249183, CST5, MED13L, ZNF343, NRF1, AMBP,
EEF1A1, SNHG32, ENSG00000256044, LDLR, CDH2, ADAMTS7, TRAF5, AC027801.1, SEPTIN3, ENSG00000248397, FOXN4, CD72, AC018511.2, HPCAL4, AQP12B, ENSG00000274717, ZNF687-AS1, HNRNPH2, RNASEK-C17orf49, GPR107, FAM3A, DNAJA4, ENSG00000224093, PPP3CB-AS1, ASPG,
AC090630.1, ATN1, BTG1, PRPF40A, CALML3, P2RY2, RBM25, KRTCAP3, GALNT14, FKBP10, MIR4786, ZCCHC8, KANSL1L, MKLN1, RNA5SP18, SCUBE1-AS1, LBX1-AS1, AL133481.3, AC004882.2, ASPHD2, ENSG00000270257, KLHL28, ENSG00000188828, FAM110B, SLC39A11,
RGL1, ACACB, MDM4, GNAO1-DT, ROCK1, RORC, ATRX, AC113398.2, LY6K, ENSG00000279166, ARHGAP15, PTCSC2, WDCP, BAIAP2-DT, GALNT13, EOLA1-DT, FOXG1, ZNF71, ENSG00000225173, AC108136.1, AL023806.1, NAT16, ENSG00000231441, ENSG00000213467, EIF4E1B,
KLF7, SLC22A23, SIRPA, ENSG00000225039, HNF4A-AS1, PCYT2, KRT18P27, TGFB1I1, DRC8, ANTXR2, VPS72, TMEM179B, ENSG00000274430, ENSG00000234626, SENP5, MAPK3, ZHX3, LINC01990, ENSG00000257048, MTARC1, ARHGAP10, IGKV2-4, ENSG00000279198, KCNIP2, CD99,
ENSG00000202360, EIF3J-DT, KIF13A, ASF1A, SLC25A11, CNIH3-AS2, DCUN1D3, ZNF710-AS1, GOT1, CFAP69P1, SEC14L2, WDR49, FGF3, MACF1, MIR3195, PRR12, LRRC4B, TPMT, ATP2A1, MAD2L1BP, ITSN2, CDK14, ENSG00000260742, LINC01169, SHISA9,
BACE1, SCAND3-AS1, TLE3, RPH3AL-AS1, BRI3BP, ZMAT3, TOM1L1, BBS7-DT, ENSG00000248639, DNM1, NRXN3, SNX10, DNMT3A, AC005224.1, UNC93B1, FLNC-AS1, GOLGA4, PHACTR2, XRCC1, TEX36-AS1, DCAF11, KCTD9, ENSG00000260165, METTL5, ENSG00000170089,
ARMC6, FOXP4-AS1, LOC646548, ENSG00000233225, AC103996.3, TOP1MT, ENSG00000233825, AARD, ITGB2-AS1, RF02164, HNRNPK, TRBV7-9, STK4, SNRK, RPL10P17, RN7SL687P, S1PR2, NME8, ENSG00000234717, TMEM143, CCDC74B, GPR4, NOTUM, BOD1L2, DIRAS2,
PEX3, THRB, GPR27, CBFB, SNORA57, FNDC5, ENSG00000275550, SNTB1, LAIR1, MEF2D, AC106782.5, CCS, KANK2, FAM171A2, E2F6, BCL9L, SPAST, ENSG00000268157, EEF1AKMT2, FRMPD2, OOSP1P1, BZW2, IGF2, HMCN2, C19orf53,
LOC105376060, CRTAP, POLR2C, ZNF688, STX10, ENSG00000256852, SMAP2, MAP4K5, ZNF212, ENSG00000279430, NBEAL1, PHKA1, ENSG00000266865, ENSG00000215464, CRYAB, AADAT, NEU3, CENPS, LINC01336, CHMP6, AC064836.3, ZAP70, RMP24, DENND11, PIEZO1,
AC021506.1, ENSG00000257221, ANK1, ENSG00000178882, BIK, HSPG2, FN1, NKX2-2, RNA5SP283, ACBD3, ENSG00000277830, PHLDB3, DNAJC8, ENSG00000253125, UBQLN4, SEMA6C, RMRP, CNTNAP1, CCDC18, EZHIP, DSCR10, SP7, CLPTM1L, MEN1, GUCA1B,
NLRC5, LOC388248, STAC2, HDHD5, EPB41, TCF20, SAP30BP, CHD3, GPT2, NR1D2, SLC16A14, RPRM, STAP2, ENSG00000263154, ENSG00000248015, SLC7A8, MAGI3, AC132807.1, HOXC12, AC068790.6, COL19A1, RPS26P59, GLT8D2, STXBP1, DUSP10,
FBXO44, MRC2, ENSG00000225938, KCNT2, SCARNA16, KCNH5, PKD1, AC068831.6, GTPBP2, JAZF1, ENSG00000248528, AKAP9, LRRC63, ENSG00000260493, EDA2R, SNX21, PTTG1, ESR2, CLEC16A, PITX1-AS1, MT-RNR2, TESMIN, PPM1L, ENC1, MIR199B,
ENSG00000227745, AC010319.3, FOSL2-AS1, TFB2M, PTPN9, MANBA, SEC16A, RSPO2, ENSG00000228737, REDIC1, PLD3, ENSG00000279692, EXOSC3, ENSG00000224888, HOXC11, MIR153-1, ENSG00000250264, ENSG00000277599, GJC3, AC019254.2, GANC, CST3, SYT9, UNC5D, RAB12
